cerebellar ataxia
Rattus norvegicus, Rat Genome Database disease ontology annotations

A hereditary ataxia that is characterized by ataxia originating in the cerebellum.

Identifier: DOID:0050753
Synonyms: adiadochokinesis; cerebellar ataxias; Cerebellar Dysmetria; Cerebellar Hemiataxia; Cerebellar Incoordination; Cerebellar Incoordinations
Parent terms: is a hereditary ataxia; is a Spinocerebellar Ataxias
Child terms with annotated genes: autosomal recessive cerebellar ataxia (76); episodic ataxia type 5 (1); episodic ataxia type 6 (1); hypomyelinating leukodystrophy 8 (2); ITM2B-related cerebral amyloid angiopathy 2 (1); cerebellar ataxia, neuropathy, and vestibular areflexia syndrome (1); mitochondrial myopathy and ataxia (1); cerebellofaciodental syndrome (1); 3-methylglutaconic aciduria type 5 (1); short-rib thoracic dysplasia 9 with or without polydactyly (2); familial hemiplegic migraine 1 (2); Gillespie syndrome (2); Gordon Holmes syndrome (2); autosomal dominant cerebellar ataxia (69); Combined Cerebellar and Peripheral Ataxia with Hearing Loss and Diabetes Mellitus (1); Myelocerebellar Disorder (2); CEREBELLAR ATAXIA, BRAIN ABNORMALITIES, AND CARDIAC CONDUCTION DEFECTS (1); NEURODEGENERATION, CHILDHOOD-ONSET, WITH CEREBELLAR ATAXIA AND COGNITIVE DECLINE (1); CORPUS CALLOSUM, AGENESIS OF, WITH FACIAL ANOMALIES AND CEREBELLAR ATAXIA (1); CAPOS Syndrome (1)
Evidence codes: ISO sequence orthology; ISS sequence or structural similarity

Genes annotated directly (100):
- Adcy5 (adenylate cyclase 5): ISO from ClinVar PMID:11310626
- Adgrv1 (adhesion G protein-coupled receptor V1): ISO from ClinVar PMID:25741868
- Alx4 (ALX homeobox 4): ISO from ClinVar PMID:19692347
- Atad3a (ATPase family, AAA domain containing 3A): ISO from ClinVar PMID:25741868
- Atcay (ATCAY kinesin light chain interacting caytaxin): susceptibility, ISO PMID:14556008
- Atg4d (autophagy related 4D, cysteine peptidase): ISO from OMIA PMID:25875846
- Atm (ATM serine/threonine kinase): ISO from ClinVar PMID:11889466
- Atp13a2 (ATPase cation transporting 13A2): ISO from ClinVar PMID:16964263
- Atp1a2 (ATPase Na+/K+ transporting subunit alpha 2): ISO from ClinVar PMID:16538223
- Atp1a3 (ATPase Na+/K+ transporting subunit alpha 3): ISO from ClinVar PMID:20301294
- Atp1b2 (ATPase Na+/K+ transporting subunit beta 2): ISO from OMIA PMID:28620085
- Atp8a2 (ATPase phospholipid transporting 8A2): ISO from ClinVar PMID:25741868
- Braf (B-Raf proto-oncogene, serine/threonine kinase): ISO from ClinVar PMID:17551924
- Brat1 (BRCA1-associated ATM activator 1): ISO from ClinVar PMID:22279524
- Brsk2 (BR serine/threonine kinase 2): ISO from ClinVar PMID:30879638
- Cacna1a (calcium voltage-gated channel subunit alpha1 A): ISO from ClinVar PMID:10371528; ISS from MouseDO
- Cacna1g (calcium voltage-gated channel subunit alpha1 G): ISO from ClinVar PMID:25741868
- Cep104 (centrosomal protein 104): ISO from ClinVar PMID:32581362
- Cers1 (ceramide synthase 1): treatment, ISO PMID:21625621
- Cit (citron rho-interacting serine/threonine kinase): ISO from ClinVar PMID:25741868
- Clcn7 (Cl-/H+ antiporter 7): ISO from ClinVar PMID:20424301
- Coq8a (coenzyme Q8A): ISO from ClinVar PMID:25741868
- Ctsa (cathepsin A): ISO from ClinVar PMID:25741868
- Dock7 (dedicator of cytokinesis 7): ISO from ClinVar PMID:25741868
- Dync1h1 (dynein cytoplasmic 1 heavy chain 1): ISO from ClinVar PMID:25741868
- Dysf (dysferlin): ISO from ClinVar PMID:19084402
- Eya1 (EYA transcriptional coactivator and phosphatase 1): ISO from ClinVar PMID:17576681
- Frmd5 (FERM domain containing 5): ISO from ClinVar PMID:25741868
- Gba2 (glucosylceramidase beta 2): ISO from ClinVar PMID:25741868
- Grid2 (glutamate ionotropic receptor delta type subunit 2): ISO from ClinVar PMID:25741868
- Grm1 (glutamate metabotropic receptor 1): ISO from ClinVar PMID:36675067
- Hace1 (HECT domain and ankyrin repeat containing, E3 ubiquitin protein ligase 1): ISO from ClinVar PMID:25741868
- Hars1 (histidyl-tRNA synthetase 1): ISO from ClinVar PMID:25741868
- Hibch (3-hydroxyisobutyryl-CoA hydrolase): ISO from ClinVar PMID:17160907
- Itpr1 (inositol 1,4,5-trisphosphate receptor, type 1): ISO from ClinVar PMID:12824425
- Kcnc1 (potassium voltage-gated channel subfamily C member 1): ISO from ClinVar PMID:25401298
- Kcnc3 (potassium voltage-gated channel subfamily C member 3): ISO from ClinVar PMID:16501573
- Kcnd3 (potassium voltage-gated channel subfamily D member 3): ISO from ClinVar PMID:25741868
- Kcnn2 (potassium calcium-activated channel subfamily N member 2): ISO from ClinVar PMID:25741868
- Kcnq2 (potassium voltage-gated channel subfamily Q member 2): ISO from ClinVar PMID:23934111
- Kcnv2 (potassium voltage-gated channel modifier subfamily V member 2): ISO from ClinVar PMID:17896311
- Kif1a (kinesin family member 1A): ISO from ClinVar PMID:25209998
- Kif1c (kinesin family member 1C): ISO from ClinVar PMID:25741868
- Kif7 (kinesin family member 7): ISO from ClinVar PMID:25741868
- L1cam (L1 cell adhesion molecule): ISO from ClinVar PMID:25741868
- L2hgdh (L-2-hydroxyglutarate dehydrogenase): ISO PMID:24573090
- Letm1 (leucine zipper and EF-hand containing transmembrane protein 1): ISO from ClinVar PMID:25741868
- Lrch2 (leucine rich repeats and calponin homology domain containing 2): ISO from ClinVar PMID:35351988
- Man2b1 (mannosidase, alpha, class 2B, member 1): ISO from ClinVar PMID:15035660
- Mapk8ip3 (mitogen-activated protein kinase 8 interacting protein 3): ISO from ClinVar PMID:25741868
- Mecp2 (methyl CpG binding protein 2): ISO from ClinVar PMID:10767337
- Mre11 (MRE11 double strand break repair nuclease): ISO from ClinVar PMID:23080121
- mt-Co3 (cytochrome c oxidase III, mitochondrial): ISO from ClinVar PMID:25741868
- Mtcl1 (microtubule crosslinking factor 1): ISO from ClinVar PMID:30548255
- Mttp (microsomal triglyceride transfer protein): ISO from ClinVar PMID:25741868
- Myt1l (myelin transcription factor 1-like): ISO from ClinVar PMID:25741868
- Naxd (NAD(P)HX dehydratase): ISO from ClinVar PMID:25741868
- Nop56 (NOP56 ribonucleoprotein): ISO from ClinVar PMID:25741868
- Npc1 (NPC intracellular cholesterol transporter 1): ISO from ClinVar PMID:10521290
- Nubpl (NUBP iron-sulfur cluster assembly factor, mitochondrial): ISO from ClinVar PMID:20818383
- Nus1 (NUS1 dehydrodolichyl diphosphate synthase subunit): ISO from ClinVar PMID:25741868
- Opa1 (OPA1, mitochondrial dynamin like GTPase): ISO from ClinVar PMID:25741868
- Pde1b (phosphodiesterase 1B): ISO from ClinVar PMID:25741868
- Pex6 (peroxisomal biogenesis factor 6): ISO from ClinVar PMID:19877282
- Piezo2 (piezo-type mechanosensitive ion channel component 2): ISO from ClinVar PMID:25741868
- Pitrm1 (pitrilysin metallopeptidase 1): ISO from ClinVar PMID:25741868
- Pla2g6 (phospholipase A2 group VI): ISO from ClinVar PMID:16783378
- Pmm2 (phosphomannomutase 2): ISO from ClinVar PMID:10386614
- Pmpca (peptidase, mitochondrial processing subunit alpha): ISO from ClinVar PMID:26657514
- Pnpla6 (patatin like domain 6, lysophospholipase): ISO from ClinVar PMID:25741868
- Polg (DNA polymerase gamma, catalytic subunit): ISO PMID:20803511
- Polr3b (RNA polymerase III subunit B): ISO from ClinVar PMID:22036171
- Pus7 (pseudouridine synthase 7): ISO from ClinVar PMID:25741868
- Rab24 (RAB24, member RAS oncogene family): ISO from OMIA PMID:11043686
- Rab3a (RAB3A, member RAS oncogene family): ISO from ClinVar PMID:25741868
- Rfc1 (replication factor C subunit 1): ISO from ClinVar PMID:25741868; ISO from CTD PMID:30926972
- Rfx3 (regulatory factor X3): ISO from ClinVar PMID:25741868
- Rpgrip1l (Rpgrip1-like): ISO PMID:17558409
- Rpl27a (ribosomal protein L27A): ISO from CTD PMID:21674502
- Rtn4ip1 (reticulon 4 interacting protein 1): ISO from ClinVar PMID:28492532
- Ryr1 (ryanodine receptor 1): ISO from ClinVar PMID:25741868
- Sacs (sacsin molecular chaperone): ISO from ClinVar PMID:18465152
- Samd9l (sterile alpha motif domain containing 9 like): ISO from ClinVar PMID:25741868
- Sart3 (spliceosome associated factor 3, U4/U6 recycling protein): ISO from ClinVar PMID:37296101
- Satb2 (SATB homeobox 2): ISO from ClinVar PMID:25741868
- Scn2a (sodium voltage-gated channel alpha subunit 2): ISO from ClinVar PMID:18414213
- Scn8a (sodium voltage-gated channel alpha subunit 8): ISO from CTD PMID:16236810; ISO from ClinVar PMID:25741868
- Sel1l (SEL1L adaptor subunit of SYVN1 ubiquitin ligase): ISO from OMIA PMID:22719266
- Slc52a3 (solute carrier family 52 member 3): ISO from ClinVar PMID:25741868
- Snx14 (sorting nexin 14): ISO from ClinVar; ISO from CTD PMID:25848753
- Spen (spen family transcriptional repressor): ISO from ClinVar PMID:25741868
- Stub1 (STIP1 homology and U-box containing protein 1): ISO from ClinVar PMID:24719489
- Surf1 (SURF1, cytochrome c oxidase assembly factor): ISO from ClinVar PMID:10443880
- Syne1 (spectrin repeat containing nuclear envelope protein 1): ISO PMID:17503513; ISO from ClinVar PMID:25741868
- Tbc1d24 (TBC1 domain family, member 24): ISO from ClinVar PMID:24033266
- Unc13a (unc-13 homolog A): ISO from ClinVar PMID:25741868
- Vps39 (VPS39 subunit of HOPS complex): ISO from ClinVar PMID:25741868
- Wdr81 (WD repeat domain 81): ISO from ClinVar PMID:25741868
- Zbtb18 (zinc finger and BTB domain containing 18): ISO from ClinVar PMID:27598823
- Zfp236 (zinc finger protein 236): ISO from ClinVar PMID:25741868

Genes annotated directly: ISO from ClinVar (25):
- Chd8 (chromodomain helicase DNA binding protein 8)
- Cntn4 (contactin 4)
- Ctnnb1 (catenin beta 1)
- Cul4b (cullin 4B)
- Elovl4 (ELOVL fatty acid elongase 4)
- Elovl5 (ELOVL fatty acid elongase 5)
- Fitm2 (fat storage-inducing transmembrane protein 2)
- Kdm5b (lysine demethylase 5B)
- Kmt2a (lysine methyltransferase 2A)
- Kmt2b (lysine methyltransferase 2B)
- Kmt5b (lysine methyltransferase 5B)
- Kpna4 (karyopherin subunit alpha 4)
- Mboat7 (membrane bound acylglycerophosphatidylinositol O-acyltransferase MBOAT7)
- Nexmif (neurite extension and migration factor)
- Phf8 (PHD finger protein 8)
- Prkcg (protein kinase C, gamma)
- Pura (purine rich element binding protein A)
- Sema6b (semaphorin 6B)
- Shank3 (SH3 and multiple ankyrin repeat domains 3)
- Slc2a1 (solute carrier family 2 member 1)
- Stxbp1 (syntaxin binding protein 1)
- Tcf20 (transcription factor 20)
- Tdp2 (tyrosyl-DNA phosphodiesterase 2)
- Tenm4 (teneurin transmembrane protein 4)
- Tubb4a (tubulin, beta 4A class IVa)

Further genes annotated to more specific terms (126):
- Hspa8 (heat shock protein family A (Hsp70) member 8)
- Afg3l2 (AFG3 like matrix AAA peptidase subunit 2)
- Kif26b (kinesin family member 26B)
- C8h11orf65 (similar to human chromosome 11 open reading frame 65)
- Rubcn (rubicon autophagy regulator)
- Rnu12 (RNA, U12 small nuclear)
- Septin11 (septin 11)
- Frmd4a (FERM domain containing 4A)
- mt-Cytb (cytochrome b, mitochondrial)
- Tdp1 (tyrosyl-DNA phosphodiesterase 1)
- Msto1 (misato mitochondrial distribution and morphology regulator 1)
- Syt14 (synaptotagmin 14)
- Vps41 (VPS41 subunit of HOPS complex)
- Fgf14 (fibroblast growth factor 14)
- Thg1l (tRNA-histidine guanylyltransferase 1-like)
- Wdr45 (WD repeat domain 45)
- Uba5 (ubiquitin-like modifier activating enzyme 5)
- Cdh1 (cadherin 1)
- Atxn1 (ataxin 1)
- Pnkp (polynucleotide kinase 3'-phosphatase)
- Hyou1 (hypoxia up-regulated 1)
- Smyd3 (SET and MYND domain containing 3)
- Pnpt1 (polyribonucleotide nucleotidyltransferase 1)
- Polr3a (RNA polymerase III subunit A)
- Prdm16 (PR/SET domain 16)
- Brf1 (BRF1 general transcription factor IIIB subunit)
- Coa7 (cytochrome c oxidase assembly factor 7)
- Ppp2r2b (protein phosphatase 2, regulatory subunit B, beta)
- Sil1 (SIL1 nucleotide exchange factor)
- Atg5 (autophagy related 5)
- Thap11 (THAP domain containing 11)
- Cacnb4 (calcium voltage-gated channel auxiliary subunit beta 4)
- Trpv4 (transient receptor potential cation channel, subfamily V, member 4)
- Ca8 (carbonic anhydrase 8)
- Sptbn2 (spectrin, beta, non-erythrocytic 2)
- Vps13d (vacuolar protein sorting 13 homolog D)
- Ercc4 (ERCC excision repair 4, endonuclease catalytic subunit)
- Fxn (frataxin)
- Slc1a3 (solute carrier family 1 member 3)
- Apoa1 (apolipoprotein A1)
- Becn1 (beclin 1)
- Atp5f1b (ATP synthase F1 subunit beta)
- Rnf216 (ring finger protein 216)
- Gdap2 (ganglioside-induced differentiation-associated-protein 2)
- Atg7 (autophagy related 7)
- Camta2 (calmodulin binding transcription activator 2)
- Pax6 (paired box 6)
- Atn1 (atrophin 1)
- Ttbk2 (tau tubulin kinase 2)
- Pum1 (pumilio RNA-binding family member 1)
- Dnmt1 (DNA methyltransferase 1)
- Mme (membrane metallo-endopeptidase)
- Slc9a1 (solute carrier family 9 member A1)
- Exosc5 (exosome component 5)
- Tgfbr1 (transforming growth factor, beta receptor 1)
- Eif2a (eukaryotic translation initiation factor 2A)
- Th (tyrosine hydroxylase)
- Tpp1 (tripeptidyl peptidase 1)
- Atxn10 (ataxin 10)
- Ttpa (alpha tocopherol transfer protein)
- Palb2 (partner and localizer of BRCA2)
- Caprin1 (cell cycle associated protein 1)
- Eef2 (eukaryotic translation elongation factor 2)
- Tbp (TATA box binding protein)
- Tgm6 (transglutaminase 6)
- Nptx1 (neuronal pentraxin 1)
- Zfhx3 (zinc finger homeobox 3)
- Ift140 (intraflagellar transport 140)
- Vwa3b (von Willebrand factor A domain containing 3B)
- Agtr1a (angiotensin II receptor, type 1a)
- Atxn2 (ataxin 2)
- Apob (apolipoprotein B)
- Ifng (interferon gamma)
- Cwf19l1 (CWF19 like cell cycle control factor 1)
- Skor2 (SKI family transcriptional corepressor 2)
- Pdia3 (protein disulfide isomerase family A, member 3)
- Ccdc88c (coiled-coil and HOOK domain protein 88C)
- Xrcc1 (X-ray repair cross complementing 1)
- Atxn7 (ataxin 7)
- Prx (periaxin)
- Dnajc3 (DnaJ heat shock protein family (Hsp40) member C3)
- Msh6 (mutS homolog 6)
- Il2 (interleukin 2)
- Hspa5 (heat shock protein family A (Hsp70) member 5)
- mt-Nd1 (NADH dehydrogenase 1, mitochondrial)
- Nqo1 (NAD(P)H quinone dehydrogenase 1)
- Tmem240 (transmembrane protein 240)
- Pcna (proliferating cell nuclear antigen)
- Ano10 (anoctamin 10)
- Hlcs (holocarboxylase synthetase)
- Pld3 (phospholipase D family, member 3)
- Dnajc19 (DnaJ heat shock protein family (Hsp40) member C19)
- Wdr19 (WD repeat domain 19)
- Ankfy1 (ankyrin repeat and FYVE domain containing 1)
- Vldlr (very low density lipoprotein receptor)
- Atm<em1Kyo>
- Bean1 (brain expressed, associated with NEDD4, 1)
- Samd9 (sterile alpha motif domain containing 9)
- Bik (BCL2-interacting killer)
- P4hb (prolyl 4-hydroxylase subunit beta)
- Prdx3 (peroxiredoxin 3)
- Pik3r5 (phosphoinositide-3-kinase, regulatory subunit 5)
- Ndufv1 (NADH:ubiquinone oxidoreductase core subunit V1)
- Fat2 (FAT atypical cadherin 2)
- Il6 (interleukin 6)
- Camta1 (calmodulin binding transcription activator 1)
- Nid1 (nidogen 1)
- Twnk (twinkle mtDNA helicase)
- Trpc3 (transient receptor potential cation channel, subfamily C, member 3)
- Pdyn (prodynorphin)
- Spg21 (SPG21 abhydrolase domain containing, maspardin)
- Dab1 (DAB adaptor protein 1)
- Aptx (aprataxin)
- Bak1 (BCL2-antagonist/killer 1)
- Setx (senataxin)
- Wwox (WW domain-containing oxidoreductase)
- Scyl1 (SCY1 like pseudokinase 1)
- Atxn3 (ataxin 3)
- Hdac4 (histone deacetylase 4)
- Ep300 (EP300 lysine acetyltransferase)
- Itm2b (integral membrane protein 2B)
- S100b (S100 calcium binding protein B)
- Slc18a2 (solute carrier family 18 member A2)
- Bax (BCL2 associated X, apoptosis regulator)
- Hmox1 (heme oxygenase 1)
- Fat1 (FAT atypical cadherin 1)
